Relations of Homo sapiens ARVCF in curated interaction databases, through Pathway Commons

ARVCF interacts with ANK3 (BioGRID) [PMID 34079125]; ANLN (BioGRID) [PMID 31586073]; C11orf52 (BioGRID) [PMID 34079125]; CAV1 (BioGRID) [PMID 34079125]; CCDC85A (BioGRID) [PMID 33961781]; CDH1 (BioGRID/HPRD) [PMID 11058098, 25468996]; CDH12 (BioGRID) [PMID 33961781]; CDH15 (BioGRID/HPRD) [PMID 11058098]; CDH2 (BioGRID/HPRD) [PMID 11058098, 35271311]; CDH5 (IntAct/BioGRID) [PMID 28514442, 33961781]; CDH8 (IntAct/BioGRID) [PMID 28514442, 33961781]; CERS2 (BioGRID) [PMID 33961781]; CFTR (IntAct) [PMID 36012204]; CPA5 (IntAct/BioGRID) [PMID 28514442, 33961781]; CTDSPL (IntAct/BioGRID) [PMID 27880917]; CTNNA3 (IntAct/BioGRID) [PMID 28514442, 33961781]; CTNNB1 (BioGRID) [PMID 27684187, 33961781, 34079125]; CYP2S1 (IntAct/BioGRID) [PMID 28514442, 33961781]; CYSTM1 (BioGRID) [PMID 33961781]; EFNA4 (BioGRID) [PMID 33961781]; ERBIN (IntAct/BioGRID/HPRD) [PMID 11821434, 15123239, 24550280]; ESR2 (BioGRID) [PMID 29509190]; GJB7 (IntAct/BioGRID) [PMID 28514442, 33961781]; GNB2 (BioGRID) [PMID 37689310]; GPR45 (BioGRID) [PMID 33961781].
ARVCF interacts with HNRNPH1 (BioGRID) [PMID 26760575]; HRAS (BioGRID) [PMID 30639242]; INS (BioGRID) [PMID 32457219]; KCNK3 (IntAct) [PMID 36012204]; KRAS (BioGRID) [PMID 34079125]; LNX1 (BioGRID) [PMID 22889411]; MYC (BioGRID) [PMID 29467282]; NR3C1 (BioGRID) [PMID 31182584]; NTRK1 (BioGRID) [PMID 25921289]; P4HA2 (IntAct/BioGRID) [PMID 28514442]; PRKAG3 (BioGRID) [PMID 31900314]; PROSER2 (BioGRID) [PMID 33961781]; PROZ (IntAct/BioGRID) [PMID 28514442]; RHOB (BioGRID) [PMID 34079125]; RHOF (BioGRID) [PMID 31871319]; S100A2 (BioGRID) [PMID 33961781]; S1PR2 (IntAct/BioGRID) [PMID 28514442, 33961781]; SCML1 (BioGRID) [PMID 33961781]; SDC1 (IntAct/BioGRID) [PMID 28514442, 33961781]; SEMA4C (BioGRID) [PMID 33961781]; SLIRP (BioGRID) [PMID 33961781]; TACR1 (IntAct/BioGRID) [PMID 28514442, 33961781]; TAX1BP3 (BioGRID) [PMID 33961781]; TJP1 (HPRD) [PMID 15456900]; TOP3B (BioGRID) [PMID 35748872].
ARVCF interacts with TRIM67 (BioGRID) [PMID 36215168].